MEF2C (myocyte enhancer factor 2C)
Homo sapiens, ChEA3 tissue library, hematopoietic

Content: genes co-expressed with the factor in samples of this tissue

Co-expressed genes (300):
RP4-724P12.1, MTND5P31, FKBP5, BIN3, CAMSAP1, MTND1P22, SLC31A2, OR51L1, OR1E3, CCT6A2P, CHCHD4P4, RP11-59O2.1, VPS35, SMG6, ZNHIT2, RP11-498M14.2, RPSAP2, PHB1P8, CUL3, IRF5, HNRNPA1P56, RBMX2P5, RPL7AP71, TRIM6-TRIM34, RUMY4,
MCUR1, RPS8P6, RP11-574F21.3, GTF2H2, TRMT112P6, SLC25A5P4, AC006116.27, ALG1L12P, ABHD17AP4, RPSAP63, PDF, RP11-69M1.4, RPSAP59, CD200, DCAKD, RBM43P1, PSMD11, KRTAP5-4, POLR2K, PPIAP28, PPIAP32, SLC25A52, VPS35P1, ZDHHC4, IFRD2,
TMED10, MMP26, PRAMEF6, TAPBP, RSU1P1, BDP1P, RP11-18B16.1, CLIC2, RP11-277B15.1, RP11-34P1.4, SSX3, RGS2, RPSAP61, MYPOP, RP11-110J1.2, SNRPEP2, RP11-198M15.1, ABRAXAS2, SUCLA2P3, PBDC1, UBE2NP1, OSTC, TMEM106C, VPS9D1, LRRC58,
TPI1P3, NR2C2AP, TCAF1, PPIAP25, MICOS10-NBL1, ACTG1P23, RP11-219G10.1, ABCB4, RP11-242C24.2, IL10RB, TMEM187, RP11-226L15.1, CHRNE, AC118758.1, RP11-396M11.1, PAFAH1B2, PHB1P3, FAM222B, PPIAP3, TOX4, SLC7A6OS, BCLAF1P2, MORF4L1P1, RPL19P13, RPP21,
CIAO2A, DECR1, COMMD10, RP11-526D8.11, PPIAP21, SMIM24, DAZAP2, AC007679.1, YWHAZP3, RP11-151H2.3, CSNK2A1, CDC73, FCMR, ITIH2, CTDSPL2, HNRNPA1P13, TSN, RPSAP45, HNRNPA1P27, SCML2, PFDN1, PSMC3, PPIAL4D, LSM6, RPSAP43,
HNRNPA1P38, RP11-667K14.8, ZBTB45, RP11-57C19.2, RP11-646D13.1, RSU1, ZNF542P, SHE, CTD-2262B20.1, CBX4, ZC3H13, EMC4, ROGDI, QRSL1P1, RP11-483K5.2, PPIAP13, FXN, MTND4P30, KDM1A, DOCK6, SNRPE, MLIP, RP1-140J1.4, ANXA2P2, RPL7AP6,
AC000089.3, RPSA, NDUFA2, ACOX1, RPL34P6, ALDH8A1, RP11-534L6.3, YWHAZP5, MORF4, PPIAL4A, RPSAP12, RP3-406A7.5, HEXD, TMEM183A, MORF4L1, C16orf89, C8orf74, RP11-307O1.1, ZNF454, BKGD, EHHADH, CTD-2270N23.1, RP11-117N2.2, CHST7, PPP1R16A,
RP11-85G20.1, FAM229B, RP11-829H16.2, HNRNPA1L3, COX10, ATP6V0D2, RPL21P66, RPLP0P6, HNRNPA1P39, RP11-345J4.6, RPL17P22, RP11-355O1.7, RP11-64K12.1, AC007279.2, PHACTR1, KRT28, ARMCX6, CEP89, HNRNPA1P42, IQCC, MRPS18BP2, CDK14, AC092933.3, NHP2, RP11-366M4.17,
CHFR, YWHAZP2, THRAP3P1, RPSAP1, PPIAP22, ZIK1P1, RP11-359H3.1, BPIFB1, SF3A3, FABP6, MYL10, RPSAP17, ACTL7A, TRADD, PRKN, RERG, CASD1, DEPTOR, PPIAP11, SPATS2, RP11-685B14.1, TMEM132C, BRD3, HNRNPA1P7, SNRPEP4,
AC091654.7, RP11-415K20.1, FABP5P10, EEF1A1P6, RPSAP54, SUPT16HP1, BCL2L13, RP11-185N2.1, RP11-378G13.2, TSPAN10, OR4S1, TAOK3, DPM3, RP11-346C16.4, ASGR1, RPS4XP7, RPSAP49, RPL3P2, RP3-340B19.2, AC019129.1, LAMA1, RPL7AP66, CTD-2184D3.1, TM9SF3, LRRC37A7P,
SAV1, RPL10AP6, MRPL2, ABCF2, RP11-851M3.1, RSPH10B, AC007969.5, AARS2, SEC63P1, EQTN, RP11-339B9.1, RSPH10B2, RPSAP55, RPL7P44, QKI, ALKBH4, RP11-367E12.4, SMIM14, RNF152, RPS3AP6, NEUROG2, RPL37P23, F8A1, AC097523.1, GHRH,
TRAK1, CH17-12M21.1, MAGEB10, RPS3AP5, EIF2S1, KLC3, CTD-2192J16.15, RPL23AP37, RPL7AP14, RP11-296P7.4, RPL7AP30, RPS3AP44, TRMT112, NOP10, ACTG1P15, ARHGAP17, FBXW7, SLC30A5, RPS11P7, AC079250.1, ZNF584, RP11-570G20.1, AB019441.29, APPBP2, PKP2
